Gene set: pulmonary
Species: Homo sapiens
Database: Harmonizome dataset GeneRIF Biological Term Annotations
Set type: biological term
Association: gene-biological term associations from literature-supported statements describing functions of genes
Measurement: association by literature curation

Genes (872):
ABCA3, ABCB1, ABCC1, ABCG1, ABL1, ABL2, ACADL, ACADVL, ACE, ACE2, ACKR2, ACKR3, ACKR5, ACTA2, ACVRL1, ADA, ADAM17, ADAM19, ADAM33, ADAM9, ADAMDEC1, ADAMTS1, ADAMTS2, ADIPOQ, ADM,
ADORA2A, ADORA2B, ADRB2, AEBP1, AFP, AGER, AGT, AGTR1, AIMP1, AKT1, ALB, ALK, ALOX15B, AMFR, ANGPT1, ANGPT2, ANKRD1, ANLN, ANO1, ANXA1, AOC3, APC, APLN, APLNR, APOE,
AQP5, AR, AREG, ARG1, ARG2, ARHGEF2, ARHGEF6, ARHGEF7, ARL6IP5, ASCL1, ASIC3, ATP1A1, ATP1A2, ATP2A2, AVP, B3GAT1, BAK1, BAX, BCL2, BCL2L1, BDNF, BECN1, BIRC3, BMP2, BMP4,
BMP7, BMPR1A, BMPR1B, BMPR2, BPIFA1, BRAF, BSG, BTNL2, C3AR1, C4A, C4B, C5AR1, CACNA1G, CADM1, CALCA, CALCRL, CAMP, CAPN2, CASP3, CASP8, CASP9, CASR, CAT, CAV1, CBLN2,
CCL11, CCL18, CCL2, CCL21, CCL23, CCL24, CCL26, CCL3, CCL4, CCL5, CCN1, CCN2, CCN4, CCNB1, CCND1, CCNE1, CCR2, CCR3, CCR5, CCR8, CD14, CD163, CD1C, CD209, CD226,
CD24, CD247, CD27, CD36, CD4, CD40, CD40LG, CD44, CD47, CD63, CD86, CDH1, CDH11, CDH5, CDKN1A, CDKN1B, CDKN2A, CDKN2B, CDX2, CEACAM1, CEACAM3, CEACAM5, CEBPB, CENPB, CFLAR,
CFTR, CGA, CGB3, CHI3L1, CHIA, CHIT1, CHRNA3, CHRNA5, CHRNB4, CHUK, CKAP4, CKMT1B, CLCA1, CLCN3, CLDN4, CLDN5, CLEC7A, CLIC4, COL18A1, COL4A3, COL6A1, COL6A5, COMP, CPB2, CPE,
CR1, CR2, CREB1, CRHR1, CRLF1, CRP, CSF1, CSF2, CSF2RA, CSF2RB, CSRP1, CST3, CTLA4, CTNNB1, CTSB, CTSH, CTSK, CTSS, CTSZ, CX3CL1, CX3CR1, CXCL10, CXCL11, CXCL12, CXCL14,
CXCL5, CXCL8, CXCR1, CXCR2, CXCR3, CXCR4, CXCR6, CYBB, CYCS, CYP11B2, CYP1A1, CYP1A2, CYP1B1, CYP2A13, CYP2A6, CYP2C9, CYP2E1, CYP2F1, CYP2J2, CYSLTR1, DCK, DDAH1, DDAH2, DEFA1, DEFA3,
DEFB1, DEFB103A, DEFB103B, DEFB4A, DICER1, DKK1, DKK4, DMBT1, DNAH1, DNAH5, DNAI1, DNAJB1, DNM1L, DRD2, DUOX1, DUOX2, DUSP1, DUSP14, DYRK2, E2F1, EDN1, EDNRA, EDNRB, EGFR, EGLN1,
EGR1, EIF2AK4, ELANE, ELAVL1, ELMOD2, ELN, ELOVL6, EML4, ENG, EPAS1, EPHX1, EPO, ERBB2, ERBB3, ERBB4, ERCC1, EREG, ERG, ESR1, ESR2, ETS2, EWSR1, EXOSC10, F11, F13A1,
F2, F2R, F2RL1, F2RL2, F3, F5, F8, FABP3, FABP7, FAM111B, FAM13A, FAS, FASLG, FASN, FBXO32, FCGR2A, FCGR3A, FCGR3B, FCN1, FGA, FGB, FGF10, FGF2, FGF7, FGF9,
FGFR1, FHL1, FLCN, FLT1, FN1, FOS, FOSL2, FOXA2, FOXA3, FOXC2, FOXF1, FOXM1, FOXO3, FSTL1, FUT8, FYN, FZD1, GATA6, GC, GDF15, GDF2, GDF5, GGH, GGPS1, GHRL,
GJA1, GLCCI1, GMNN, GNB3, GP1BA, GRB2, GREM1, GRHL1, GRN, GRPR, GSK3B, GSN, GSTA1, GSTM1, GSTM3, GSTO1, GSTP1, GSTT1, GUCY1A1, H1-5, HABP2, HAMP, HAVCR2, HBA1, HBB,
HBEGF, HDAC2, HEY1, HGF, HHIP, HIF1A, HIPK2, HLA-A, HLA-B, HLA-DPB1, HLA-DQB1, HLA-DRB1, HLA-G, HMGA2, HMGB1, HMOX1, HNF1A, HP, HPGD, HPS4, HRAS, HSPA1A, HSPA4, HSPD1, HSPG2,
HTR1B, HTR2A, HTR4, ICAM1, ID1, ID2, ID3, IFN1@, IFNA1, IFNA10, IFNA17, IFNAR1, IFNB1, IFNG, IFNGR1, IGF1, IGF2, IGF2BP3, IGFBP3, IGFBP5, IKBKB, IL10, IL11, IL11RA, IL12B,
IL12RB1, IL13, IL15, IL16, IL17A, IL17F, IL18, IL1A, IL1B, IL1R1, IL1RN, IL2, IL22, IL23R, IL25, IL27, IL2RA, IL33, IL33R, IL4, IL4R, IL5, IL6, IL6ST, IL7,
IL9, ING4, INHBA, IRAK1, IREB2, IRF1, IRGM, IRX1, ITGA3, ITGA6, ITGAE, ITGAX, ITGB1, ITM2B, ITPA, ITPR3, JAG1, JAM3, JUN, KCNA5, KCNJ14, KCNK3, KCNMB1, KCNQ4, KDR,
KIR2DS1, KIR2DS3, KIR3DS1, KLF4, KLF5, KLRK1, KNG1, KRAS, KRT18, KRT19, KRT20, KRT5, KRT7, KRT8, LBP, LCLAT1, LCN2, LEP, LEPR, LGALS3, LGALS9, LINC01081, LMNA, LPA, LPAR1,
LPCAT1, LPL, LPP, LRP5, LTA4H, LTBP2, LTBP4, LTC4S, LY96, MALT1, MAOA, MAP1LC3B, MAP3K5, MAPK1, MAPK14, MAPK3, MAPK7, MAPK8, MAPKAPK2, MARCO, MAS1, MBL2, MC3R, MCL1, MECP2,
MEF2A, MEF2C, MEN1, MEP1B, MET, METAP2, MFAP4, MGAT5, MGMT, MGP, MICA, MIF, MIR101-1, MIR130A, MIR134, MIR144, MIR145, MIR150, MIR155, MIR15B, MIR16-1, MIR17, MIR181A1, MIR199A1, MIR199A2,
MIR204, MIR206, MIR20A, MIR21, MIR210, MIR26A1, MIR301A, MIR424, MIR487B, MIR503, MIR7-1, MIR92A1, MIR96, MIRLET7B, MKI67, MLYCD, MMP1, MMP12, MMP14, MMP16, MMP2, MMP3, MMP7, MMP9, MPO,
MRC1, MSR1, MSRA, MST1R, MT-CO2, MTHFR, MTOR, MUC1, MUC16, MUC2, MUC5AC, MUC5B, MYD88, NAMPT, NAPSA, NAT2, NCF1, NCF2, NEUROD1, NEWENTRY, NF1, NFATC1, NFE2L2, NFKB1, NFKBIA,
NGF, NKX2-1, NLRP1, NOD2, NOL3, NOS1, NOS2, NOS3, NOTCH1, NOTCH3, NOTCH4, NOX4, NPPA, NPPB, NPPC, NPY, NPY1R, NR1I2, NR3C1, NRG1, NT5DC1, NTF3, NTF4, NTN1, NTRK1,
NTRK2, NUCB2, NUS1, NUTM1, OGG1, OR4X1, ORAI1, ORMDL3, P2RX4, P2RX7, P2RY6, PAK1, PARP1, PAX5, PAX8, PCNA, PDCD1, PDE10A, PDE3A, PDE4A, PDE4D, PDGFA, PDGFB, PDGFRA, PDGFRB,
PDHA1, PDPN, PECAM1, PEPD, PGF, PGR, PI3, PIGR, PIK3CG, PIM1, PLA2G2D, PLA2G5, PLA2G6, PLA2G7, PLAT, PLAU, PLAUR, PODXL, POSTN, POU5F1, PPARA, PPARD, PPARG, PRF1, PRG2,
PRKACA, PRKCA, PRKCD, PRKCE, PRKCQ, PRKG1, PRL, PROC, PROCR, PRSS2, PTEN, PTGER1, PTGER2, PTGER3, PTGER4, PTGIS, PTGS2, PTK2, PTPN11, PTPN22, PTX3, PVR, PXN, RAC1, RACK1,
RAD51B, RAF1, RAP1A, RAPGEF3, RASSF1, RBP4, RELA, REN, RETN, RETNLB, RHBG, RHCG, RHOA, RHOB, RICTOR, RNASE2, RNASE3, ROBO4, ROCK1, ROCK2, RPS6KB1, S100A12, S100A4, S100A7, S100A9,
S1PR1, SARS1, SCGB1A1, SCGB3A2, SCN1B, SCN2A, SCNN1A, SCNN1B, SDC1, SELE, SELP, SERPINA1, SERPINB4, SERPINB5, SERPINC1, SERPINE1, SERPINE2, SERPINF2, SFTPA1, SFTPA2, SFTPB, SFTPC, SFTPD, SHH, SIRT2,
SIRT6, SLC11A1, SLC16A4, SLC1A5, SLC26A9, SLC29A1, SLC29A2, SLC2A1, SLC2A4, SLC34A2, SLC39A2, SLC3A2, SLC6A4, SLC7A1, SLC7A5, SLC9A1, SLIT2, SLPI, SMAD1, SMAD2, SMAD3, SMAD4, SMAD5, SMAD9, SMARCA4,
SOCS1, SOD1, SOD2, SOD3, SOX2, SP110, SPARC, SPINT1, SPMIP6, SPP1, SRC, SRF, SRPX, SRXN1, SSTR2, ST2, STAR, STAT1, STAT3, STC1, STIM1, STK11, STOML2, STX2, SULF2,
TACSTD2, TAGLN, TAGLN2, TBX2, TBX20, TBX4, TCN2, TEK, TERC, TERT, TFAM, TGFA, TGFB1, TGFB2, TGFBR1, TGFBR2, TGFBR3, TGM2, THBD, THPO, TIAM1, TIMP1, TIMP3, TIRAP, TJP1,
TLR1, TLR2, TLR3, TLR4, TLR5, TLR6, TLR9, TMBIM6, TMEM70, TNC, TNF, TNFRSF10A, TNFRSF10B, TNFRSF11B, TNFRSF1A, TNFRSF1B, TNFSF10, TNFSF12, TNFSF14, TNFSF15, TNNC1, TNNI3, TNNT1, TNNT2, TP53,
TP63, TPMT, TPT1, TRA, TREM1, TRPA1, TRPC1, TRPC3, TRPC4, TRPC6, TRPV1, TRPV2, TRPV3, TRPV4, TSC2, TSLP, TTF1, TTR, TTTY4, TUBA1A, TWIST1, TYMS, UMOD, UTS2, UTS2B,
UTS2R, VANGL1, VCAM1, VDAC2, VDR, VEGFA, VEGFC, VIP, VMP1, VWF, WFDC2, WNT7B, WT1, XDH, XIAP, XRCC1, XRCC3, XRCC4, YY1, ZBTB16, ZFP36, ZNF467
